microRNA set: MTMR2
Species: Homo sapiens
Database: miEAA, miRTarBase mature

microRNAs (1):
- hsa-miR-34a-5p
